Organism: Bos taurus
Source: Gene Ontology annotations
Aspect: cellular component
Further genes annotated only to more specific terms: 530
Evidence codes: EXP inferred from experiment; IBA biological aspect of ancestor; IEA electronic annotation; ISS sequence or structural similarity

Genes annotated directly (10):
- VPS26A (VPS26, retromer complex component A): is active in, IBA | located in, ISS
- ARRDC3 (arrestin domain containing 3): is active in, IBA | located in, ISS; IEA
- OCIAD1 (OCIA domain containing 1): located in, IEA; ISS | is active in, IBA
- SPAST (spastin): colocalizes with, ISS; IEA | located in, IEA
- TICAM1 (TIR domain containing adaptor molecule 1): is active in, IEA; IBA
- TMEM175 (transmembrane protein 175): located in, IEA; ISS | is active in, IBA
- BACE1 (beta-secretase 1): is active in, IBA | located in, ISS; IEA
- PTPRN (protein tyrosine phosphatase receptor type N): located in, EXP PMID:8641276; ISS; IEA
- SNX11 (sorting nexin 11): located in, IEA; ISS | is active in, IBA
- CHMP4A (charged multivesicular body protein 4A): colocalizes with, IEA

Genes annotated directly: is active in, IBA (27):
ARRDC5, ATP9A, ATP9B, CLINT1, ENTHD1, EPN1, F1ML34, PACSIN1, PDCD6IP, PI4K2B, PIK3C3, RAB13, RAB33A, RAB3A, RAB3B, RAB3C, RAB40B, RAB8A, RAB8B, SNX10, SNX6, STEAP3, UVRAG, VAMP7, VPS16,
VPS26B, VPS29

Genes annotated directly: located in, IEA (127):
LDLR, CCR5, LOC132345653, LPAR2, MLC1, RAB5B, AVPR2, GRN, STX7, F1MY67, RNF32, HMGB1, F1MFJ1, VAC14, ATP6V0A4, BIRC6, SYT3, SNX4, GRAP2, CREG1, PLD1, CD164, ABCA1, BET1L, BLOC1S6,
RNF13, LAMP1, PDCD6, ARAP1, CBLIF, SORL1, DYSF, GPC1, NTRK1, GPR15, EHBP1L1, ANKFY1, BIN1, CHMP1B, GRB2, MTMR1, EHBP1, TFRC, WASHC5, LRP2, LPAR3, ATG9A, FLT1, VPS26C, MVB12A,
LRRK2, RHOA, NSG1, SLC2A4, TOM1L1, VAMP8, VAMP4, RUFY1, ABCA2, SNX1, APPL2, DGKQ, CHMP3, ABCB6, CDK2, A0ABI0NSB2, FGFR4, VPS37B, ARPC2, E1B705, WASHC4, GP2, EEA1, EHD1, ANXA1,
FYCO1, RAB11FIP4, SLA, VPS8, CALCRL, RAB21, ARF6, LAMP2, CLTA, ATP7A, UBR4, ATP6V0D2, AVPR1A, LOC614882, STARD3NL, RNF167, SLC26A7, UBAP1, ATP6V0B, ZNRF1, SMPD1, ACE, RAB5C, GAPVD1, VIPAS39,
USP8, TMEM106B, ZFYVE21, FYN, RAB4B, VPS35L, DGKH, TNFAIP1, TLR7, FKBP15, LOC101906111, OSBPL1A, NTRK2, MIB2, IGF2R, SPPL2B, TLR8, TCAP, CYBA, CUBN, KDR, SNX2, EGFR, RAB35, STING1,
NPC1, LOC786363

Genes annotated directly: located in, IEA; ISS (9):
- LAPTM4B (lysosomal protein transmembrane 4 beta)
- SNX17 (sorting nexin 17)
- TNK2 (tyrosine kinase non receptor 2)
- M6PR (mannose-6-phosphate receptor, cation dependent)
- LPAR1 (lysophosphatidic acid receptor 1)
- TMEM184A (transmembrane protein 184A)
- OPRM1 (opioid receptor mu 1)
- CDH1 (cadherin 1)
- TLR9 (toll like receptor 9)

Genes annotated directly: is active in, IBA | located in, IEA (19):
VPS4B, STEAP4, SNX5, RABEP1, ACKR5, RAB11FIP2, UNC93B1, PTPN23, COMMD1, ASTN1, CLVS1, STEAP1, VPS11, TICAM2, VPS4A, GPR61, CLVS2, LRPAP1, PRSS16

Genes annotated directly: located in, ISS (10):
NSG2, RAB5A, MARCHF8, ANXA2, THSD1, MYO1D, ATP6V1E1, MARCHF3, CAV1, TGFBR1

Genes annotated directly: located in, ISS; IEA (16):
CCDC22, PKN1, S1PR1, ENTR1, FOLR1, VMA22, VPS35, RNF112, VPS36, CPNE6, TOLLIP, FLOT1, OCIAD2, SLC46A1, DNM2, FLOT2

GO term: endosome
A vacuole to which materials ingested by endocytosis are delivered.
Identifier: GO:0005768
Parent terms: is a cytoplasmic vesicle; part of endomembrane system
Child terms with annotated genes: early endosome (292); late endosome (245); endosome membrane (384); endosome lumen (6); CORVET complex (6); endolysosome (13); ESCRT complex (22); pinosome (2); recycling endosome (148); tubular endosome (3); sorting endosome (3); presynaptic endosome (2); postsynaptic endosome (6); endosomal intralumenal vesicle (7); TRAPPII protein complex (7)
